# Congenital nonbullous ichthyosiform erythroderma

Organism: Homo sapiens
Source: Human Phenotype Ontology gene annotations

The term collodion baby applies to newborns who appear to have an extra layer of skin (known as a collodion membrane) that has a collodion-like quality. It is a descriptive term, not a specific diagnosis or disorder (as such, it is a syndrome). Affected babies are born in a collodion membrane, a shiny waxy outer layer to the skin. This is shed 10-14 days after birth, revealing the main symptom of the disease, extensive scaling of the skin caused by hyperkeratosis. With increasing age, the scaling tends to be concentrated around joints in areas such as the groin, the armpits, the inside of the elbow and the neck. The scales often tile the skin and may resemble fish scales.

Genes with this phenotype in their diseases (24):
- ABCA12 (ATP binding cassette subfamily A member 12): autosomal recessive congenital ichthyosis 4A (OMIM:601277, 15/15)
- ABHD5 (abhydrolase domain containing 5, lysophosphatidic acid acyltransferase): Neutral lipid storage disease with ichthyosis (ORPHA:98907, very frequent); Dorfman-Chanarin disease (OMIM:275630)
- ALOX12B (arachidonate 12-lipoxygenase, 12R type): autosomal recessive congenital ichthyosis 2 (OMIM:242100, 2/2)
- ALOXE3 (arachidonate epidermal lipoxygenase 3): autosomal recessive congenital ichthyosis 2 (OMIM:242100, 2/2); autosomal recessive congenital ichthyosis 3 (OMIM:606545, 8/8)
- ASPRV1 (aspartic peptidase retroviral like 1): ichthyosis, lamellar, autosomal dominant (OMIM:146750)
- CERS3 (ceramide synthase 3): autosomal recessive congenital ichthyosis 9 (OMIM:615023, 6/6)
- CYP4F22 (cytochrome P450 family 4 subfamily F member 22): autosomal recessive congenital ichthyosis 5 (OMIM:604777, 2/5)
- DBR1 (debranching RNA lariats 1): xerosis and growth failure with immune and pulmonary dysfunction syndrome (OMIM:620510, 3/4)
- EBP (EBP cholestenol delta-isomerase): X-linked chondrodysplasia punctata 2 (OMIM:302960, 1/8)
- ELOVL4 (ELOVL fatty acid elongase 4): ichthyosis, spastic quadriplegia, and impaired intellectual development (OMIM:614457, 1/2)
- ERCC2 (ERCC excision repair 2, TFIIH core complex helicase subunit): trichothiodystrophy 1, photosensitive (OMIM:601675)
- ERCC3 (ERCC excision repair 3, TFIIH core complex helicase subunit): trichothiodystrophy 2, photosensitive (OMIM:616390, 2/2)
- GBA1 (glucosylceramidase beta 1): Fetal Gaucher disease (ORPHA:85212, very frequent); Gaucher disease perinatal lethal (OMIM:608013, 6/6); Gaucher disease type 2 (ORPHA:77260, occasional)
- GTF2H5 (general transcription factor IIH subunit 5): trichothiodystrophy 3, photosensitive (OMIM:616395, 1/1)
- KDSR (3-ketodihydrosphingosine reductase): erythrokeratodermia variabilis et progressiva 4 (OMIM:617526, 1/4)
- KRT10 (keratin 10): congenital reticular ichthyosiform erythroderma (OMIM:609165, 4/6); epidermolytic hyperkeratosis 2A, autosomal dominant (OMIM:620150, 2/2); epidermolytic hyperkeratosis 2B, autosomal recessive (OMIM:620707, 3/4)
- LORICRIN (loricrin cornified envelope precursor protein): Keratoderma hereditarium mutilans with ichthyosis (ORPHA:79395, frequent)
- NIPAL4 (NIPA like domain containing 4): autosomal recessive congenital ichthyosis 6 (OMIM:612281, 17/50)
- PNPLA1 (patatin like domain 1, omega-hydroxyceramide transacylase): autosomal recessive congenital ichthyosis 10 (OMIM:615024, 6/6)
- POMP (proteasome maturation protein): keratosis linearis-ichthyosis congenita-sclerosing keratoderma syndrome (OMIM:601952)
- SPINK5 (serine peptidase inhibitor Kazal type 5): Netherton syndrome (OMIM:256500, 9/9); Netherton syndrome (ORPHA:634, very frequent)
- SULT2B1 (sulfotransferase family 2B member 1): ichthyosis, congenital, autosomal recessive 14 (OMIM:617571, 4/6)
- TARS1 (threonyl-tRNA synthetase 1): trichothiodystrophy 7, nonphotosensitive (OMIM:618546)
- TGM1 (transglutaminase 1): autosomal recessive congenital ichthyosis 1 (OMIM:242300, 14/17); Bathing suit ichthyosis (ORPHA:100976, frequent)

Identifier: HP:0007479
Synonyms: Collodion baby; Congenital lamellar ichthyosis; Congenital non-bullous ichthyosis; Ichthyosis lammellaris; Ichthyosis, congenital, nonblistering; Nonbullous congenital ichthyosiform erythroderma
Parent terms: is a Congenital ichthyosiform erythroderma
